Organism: Mus musculus
Source: Rat Genome Database disease ontology annotations
Evidence codes: IAGP association of genotype and phenotype; ISO sequence orthology

Genes annotated directly (2):
- Hmgn2 (high mobility group nucleosomal binding domain 2): IAGP from MouseDO
- Pitx2 (paired-like homeodomain transcription factor 2): IAGP from MouseDO; ISO from OMIM; ISO from ClinVar PMID:10490637

Disease: Axenfeld-Rieger syndrome type 1
An Axenfeld-Rieger syndrome characterized by abnormal development of the anterior segment of the eye, and results in blindness from glaucoma in approximately 50% of affected individuals that has material basis in heterozygous mutation in the homeobox transcription factor gene PITX2 on chromosome 4q25.
Identifier: DOID:0110120
Synonyms: RGS; RIEG; RIEG1; Rieger syndrome type 1
Parent terms: is a umbilical hernia; is a myotonic dystrophy type 1; is a anodontia; is a Axenfeld-Rieger syndrome; is a anus disease; is a Facies; is a Corneal Opacity; is a Craniofacial Abnormalities
